Organism: Homo sapiens
Source: Harmonizome dataset HMDB Metabolites of Enzymes
Set type: metabolite
Association: protein-metabolite associations by manual literature curation
Measurement: association by literature curation

Genes (34):
- PNPLA3 (patatin like domain 3, 1-acylglycerol-3-phosphate O-acyltransferase)
- MOGAT2 (monoacylglycerol O-acyltransferase 2)
- MGLL (monoglyceride lipase)
- APOE (apolipoprotein E)
- MOGAT1 (monoacylglycerol O-acyltransferase 1)
- CEL (carboxyl ester lipase)
- PNLIPRP1 (pancreatic lipase related protein 1)
- CD36 (CD36 molecule (CD36 blood group))
- PNPLA4 (patatin like domain 4, phospholipase and triacylglycerol lipase)
- LPL (lipoprotein lipase)
- SLC27A1 (solute carrier family 27 member 1)
- DGAT1 (diacylglycerol O-acyltransferase 1)
- APOC3 (apolipoprotein C3)
- P4HB (prolyl 4-hydroxylase subunit beta)
- LIPG (lipase G, endothelial type)
- CPT1B (carnitine palmitoyltransferase 1B)
- CPT1A (carnitine palmitoyltransferase 1A)
- LIPE (lipase E, hormone sensitive type)
- APOA1 (apolipoprotein A1)
- DGAT2 (diacylglycerol O-acyltransferase 2)
- CES1 (carboxylesterase 1)
- APOA4 (apolipoprotein A4)
- PNLIP (pancreatic lipase)
- MTTP (microsomal triglyceride transfer protein)
- PLB1 (phospholipase B1)
- APOA5 (apolipoprotein A5)
- CETP (cholesteryl ester transfer protein)
- APOB (apolipoprotein B)
- CPT2 (carnitine palmitoyltransferase 2)
- PNLIPRP2 (pancreatic lipase related protein 2 (gene/pseudogene))
- MOGAT3 (monoacylglycerol O-acyltransferase 3)
- LIPA (lipase A, lysosomal acid type)
- LIPF (lipase F, gastric type)
- LIPC (lipase C, hepatic type)

Set: TG(20:2n6/20:4(5Z,8Z,11Z,14Z)/20:5(5Z,8Z,11Z,14Z,17Z))
Link: http://www.hmdb.ca/metabolites/HMDB53520
